# FMN adenylyltransferase activity

Organism: Canis lupus familiaris
Source: Gene Ontology annotations
Aspect: molecular function
Evidence codes: IBA biological aspect of ancestor; IEA electronic annotation

Catalysis of the reaction: ATP + FMN = diphosphate + FAD.

Genes annotated directly (1):
- FLAD1 (flavin adenine dinucleotide synthetase 1): enables, IEA; IBA

Identifier: GO:0003919
Synonyms: ATP:FMN adenylyltransferase activity
Parent terms: is a adenylyltransferase activity
